Compound: nicotinic acid
Species: Homo sapiens
Database: DSigDB
Evidence: approved drug, ChEMBL activity

Targets (5):
- CYP2D6 (cytochrome P450 family 2 subfamily D member 6 (gene/pseudogene))
- CYP1A2 (cytochrome P450 family 1 subfamily A member 2)
- CYP2C19 (cytochrome P450 family 2 subfamily C member 19)
- CYP2C9 (cytochrome P450 family 2 subfamily C member 9)
- CYP3A4 (cytochrome P450 family 3 subfamily A member 4)
